Amaranthus hypochondriacus: curated Gene Ontology annotations
Source: UniProt-GOA
Evidence codes: EXP inferred from experiment; IDA direct assay; ISS sequence or structural similarity

malate dehydrogenase (decarboxylating) (NAD+) activity (molecular function, GO:0004471)
- P37224 (NAD-dependent malic enzyme, mitochondrial): enables, ISS

phosphoenolpyruvate carboxylase activity (molecular function, GO:0008964)
- Q43299 (Phosphoenolpyruvate carboxylase): enables, IDA PMID:14585826

mitochondrial matrix (cellular component, GO:0005759)
- P37224: located in, EXP PMID:8300616
